Organism: Gallus gallus
Source: miRDB v6.0
Method: targets predicted by MirTarget, scored from 50 to 100; a score above 80 is most likely real

Predicted targets, score 80 to 90 (3):
ZIC2, ADCYAP1, POU3F4

Predicted targets, score 90 to 100 (2):
HSD11B2, SCN8A

Transcript models since retired from RefSeq, score 80 or more (2):
- XM_015300259
- XM_015300258

microRNA: gga-miR-6556-3p
